Organism: Mus musculus
Source: miEAA, miRTarBase mature

microRNAs (1):
mmu-miR-7b-5p

microRNA set: Scrt1
